Relations of Homo sapiens HCFC2 in curated interaction databases, through Pathway Commons

HCFC2 interacts with ARF4 (BioGRID) [PMID 35844135]; ASH2L (IntAct/BioGRID) [PMID 15199122, 20305087, 23508102, 24981860, 28514442, 33961781 and 1 more]; ATN1 (BioGRID) [PMID 24981860]; ATP2A3 (BioGRID) [PMID 33961781]; BAP1 (IntAct/BioGRID) [PMID 27705803, 33961781, 34591877, 35446349]; BOD1L1 (IntAct/BioGRID) [PMID 24981860, 28514442, 33961781]; BUB3 (BioGRID) [PMID 24981860]; CCT2 (IntAct/BioGRID) [PMID 28514442, 33961781]; CCT3 (IntAct/BioGRID) [PMID 28514442, 33961781]; CCT4 (IntAct/BioGRID) [PMID 28514442, 33961781]; CCT5 (IntAct/BioGRID) [PMID 28514442, 33961781]; CCT6A (IntAct/BioGRID) [PMID 28514442, 33961781]; CCT6B (IntAct/BioGRID) [PMID 28514442, 33961781]; CCT7 (IntAct/BioGRID) [PMID 28514442, 33961781]; CCT8 (BioGRID) [PMID 33961781]; CNOT7 (BioGRID) [PMID 29395067]; CREB3 (IntAct/BioGRID) [PMID 26186194, 28514442, 33961781]; CREB3L3 (BioGRID) [PMID 33961781]; CSNK2B (BioGRID) [PMID 33961781]; CXXC1 (IntAct/BioGRID) [PMID 24981860, 28514442, 33961781]; DDX39A (BioGRID) [PMID 32393512]; DIDO1 (IntAct/BioGRID) [PMID 28514442, 33961781]; DOT1L (BioGRID) [PMID 35850772]; DPY30 (BioGRID) [PMID 24981860]; ELF1 (IntAct/BioGRID) [PMID 35140242].
HCFC2 interacts with ELF2 (IntAct/BioGRID) [PMID 35140242]; ESR1 (IntAct/BioGRID) [PMID 31527615]; ESR2 (IntAct/BioGRID) [PMID 21182203, 29509190]; FOXO3 (IntAct) [PMID 21909281]; GLMN (BioGRID) [PMID 33961781]; GRSF1 (BioGRID) [PMID 32645484]; H2BC21 (BioGRID) [PMID 35271311]; H4C1 (BioGRID) [PMID 30804502]; H4C11 (BioGRID) [PMID 30804502]; H4C12 (BioGRID) [PMID 30804502]; H4C13 (BioGRID) [PMID 30804502]; H4C14 (BioGRID) [PMID 30804502]; H4C15 (BioGRID) [PMID 30804502]; H4C16 (BioGRID) [PMID 30804502]; H4C2 (BioGRID) [PMID 30804502]; H4C3 (BioGRID) [PMID 30804502]; H4C4 (BioGRID) [PMID 30804502]; H4C5 (BioGRID) [PMID 30804502]; H4C6 (BioGRID) [PMID 30804502]; H4C8 (BioGRID) [PMID 30804502]; H4C9 (BioGRID) [PMID 30804502]; HCFC1 (IntAct/BioGRID) [PMID 15199122, 24981860, 28514442, 33961781]; HELZ (IntAct/BioGRID) [PMID 28514442, 33961781]; HSPA8 (IntAct/BioGRID) [PMID 28514442, 33961781]; IRF2 (IntAct/BioGRID) [PMID 21903422, 28514442, 30833792].
HCFC2 interacts with IRF9 (BioGRID) [PMID 33961781]; KANSL1 (BioGRID) [PMID 24981860]; KANSL2 (BioGRID) [PMID 24981860]; KANSL3 (BioGRID) [PMID 24981860, 33961781]; KAT14 (BioGRID) [PMID 24981860]; KAT8 (BioGRID) [PMID 24981860]; KDM6A (BioGRID) [PMID 24981860]; KIAA0232 (IntAct/BioGRID) [PMID 28514442]; KMT2A (IntAct/BioGRID/HPRD) [PMID 15199122, 24981860, 28514442, 33961781]; KMT2B (IntAct/BioGRID) [PMID 24981860, 28514442, 33961781]; KMT2C (BioGRID) [PMID 24981860]; KMT2D (BioGRID) [PMID 24981860]; MAX (BIND) [PMID 12808131]; MBIP (BioGRID) [PMID 24981860]; MCRS1 (BioGRID) [PMID 24981860]; MEN1 (IntAct/BioGRID) [PMID 15199122, 23508102, 24981860, 35850772]; MYC (BIND/IntAct) [PMID 12808131, 21150319]; NCOA6 (BioGRID) [PMID 24981860]; NFE2L3 (IntAct/BioGRID) [PMID 28514442]; NGEF (BioGRID) [PMID 33961781]; NUDC (IntAct) [PMID 25036637]; NUDCD3 (IntAct/BioGRID) [PMID 25036637, 28514442, 33961781]; NUP43 (BioGRID) [PMID 37689310]; OGT (IntAct/BioGRID) [PMID 28514442, 33961781]; PAXIP1 (BioGRID) [PMID 24981860].
HCFC2 interacts with PHF20 (BioGRID) [PMID 24981860]; PHF20L1 (BioGRID) [PMID 24981860]; POLR3K (BioGRID) [PMID 33961781]; PPP2R2B (IntAct/BioGRID) [PMID 19156129, 33961781]; PRKCSH (BioGRID) [PMID 33961781]; PSIP1 (BioGRID) [PMID 23508102]; RAMAC (BioGRID) [PMID 33961781]; RBBP5 (IntAct/BioGRID) [PMID 15199122, 23508102, 24981860, 28514442, 31076518, 33961781]; RERE (BioGRID) [PMID 24981860]; SETD1A (IntAct/BioGRID) [PMID 24981860, 28514442, 33961781]; SETD1B (BioGRID) [PMID 24981860]; SIAH1 (BioGRID) [PMID 32479599]; SIRT1 (IntAct) [PMID 21909281]; STRN3 (BioGRID) [PMID 33961781]; TADA3 (BioGRID) [PMID 24981860]; TAF1 (BIND) [PMID 12808131]; TCP1 (IntAct/BioGRID) [PMID 28514442, 33961781]; THAP2 (IntAct/BioGRID) [PMID 26186194, 28514442, 33961781]; THAP3 (BioGRID) [PMID 33961781]; TRIM23 (BioGRID) [PMID 35844135]; TUBA4A (IntAct/BioGRID) [PMID 28514442, 33961781]; TUBB8 (IntAct/BioGRID) [PMID 28514442, 33961781]; TYW3 (BioGRID) [PMID 33961781]; UBP1 (BioGRID) [PMID 33961781]; UTP18 (IntAct) [PMID 15199122].
HCFC2 interacts with VIRMA (BioGRID) [PMID 29507755]; WDR5 (IntAct/BioGRID) [PMID 15199122, 24981860, 26186194, 27705803, 28514442, 33961781]; WDR82 (BioGRID) [PMID 24981860]; YEATS2 (BioGRID) [PMID 24981860]; YY1 (IntAct/BioGRID) [PMID 35140242]; ZNF131 (BioGRID) [PMID 26841866]; ZNF174 (BioGRID) [PMID 33961781]; ZNF597 (BioGRID) [PMID 33961781]; ZNF608 (BioGRID) [PMID 24981860]; ZZZ3 (BioGRID) [PMID 24981860].
HCFC2 is affected by zinc(2+) (IntAct) [PMID 14681455, 22266653, 23508102, 25998713, 26886794, 31804488].
HCFC2 is in a complex with ASH2L (IntAct/CORUM) [PMID 12670868, 14681455, 22266653, 23508102, 25998713, 26886794 and 1 more]; BOD1 (IntAct/CORUM) [PMID 12670868, 14681455, 22266653, 23508102, 25998713, 26886794 and 1 more]; BOD1L1 (IntAct/CORUM) [PMID 12670868, 14681455, 22266653, 23508102, 25998713, 26886794 and 1 more]; CXXC1 (IntAct/CORUM) [PMID 12670868, 14681455, 22266653, 23508102, 25998713, 26886794 and 1 more]; DPY30 (IntAct/CORUM) [PMID 12670868, 14681455, 22266653, 23508102, 25998713, 26886794 and 1 more]; HCFC1 (IntAct/CORUM) [PMID 12670868, 14681455, 22266653, 23508102, 25998713, 26886794 and 1 more]; KMT2A (IntAct) [PMID 14681455, 23508102, 25998713, 26886794, 31804488]; KMT2B (IntAct) [PMID 14681455, 22266653, 23508102, 25998713, 26886794, 31804488]; KMT2D (CORUM) [PMID 23508102]; MEN1 (IntAct/CORUM) [PMID 14681455, 22266653, 23508102, 25998713, 26886794, 31804488]; OGT (CORUM) [PMID 23508102]; PSIP1 (CORUM) [PMID 23508102]; RBBP5 (IntAct/CORUM) [PMID 12670868, 14681455, 22266653, 23508102, 25998713, 26886794 and 1 more]; SETD1A (IntAct/CORUM) [PMID 12670868, 14681455, 22266653, 23508102, 25998713, 26886794 and 1 more]; SETD1B (IntAct/CORUM) [PMID 12670868, 14681455, 22266653, 23508102, 25998713, 26886794 and 1 more]; WDR5 (IntAct/CORUM) [PMID 12670868, 14681455, 22266653, 23508102, 25998713, 26886794 and 1 more]; WDR82 (IntAct/CORUM) [PMID 12670868, 14681455, 22266653, 23508102, 25998713, 26886794 and 1 more].